Soft cheese intake 102830
Homo sapiens, Enrichr library UK Biobank GWAS v1

Set type: genes mapped to variants associated with a trait
Resource: https://www.ukbiobank.ac.uk/tag/gwas/

Genes (83):
ZNF512, CYP2C18, AGAP1, ANKFN1, CNTN5, ERBB4, NPAS2, CD34, ZSCAN5DP, DUSP10, LRP5, CDKAL1, TRDN, IPO7, CCDC66, ARHGEF9, NLGN4X, MMADHC, SPIN4, ROBO2, FBXL17, CHM, EVX1, SLC6A6, SEL1L,
LRRC36, CPM, ALX4, COXFA4, CSMD3, GRM7, SYNCRIP, HSD3B1, RYBP, PCDHA5, IRAG1, NEGR1, ZNF285, DPYSL5, FSTL4, APBB2, TLE4, COL23A1, AHNAK2, FOXG1, PCDH7, EIF4G1, HS3ST1, KCNN2, C16orf95,
ATAD1, TPBG, SCARA3, MTX2, SLC4A7, ITPRID1, TULP4, SORCS1, THSD7B, SNX9, MDN1, PRR16, BIRC5, MID2, QSOX1, GABRA3, GNB4, ACSM5, KCNH8, THOP1, LINC02902, DORIP1, SCRG1, MDGA2, TMEM135,
MKI67, ZNF518B, POFUT3, FOXP1, GRIN2D, LRRN1, SETBP1, TTC39B
